Organism: Homo sapiens
Source: miEAA, miRPathDB GO Molecular function mature

microRNAs (3):
- hsa-miR-152-3p
- hsa-miR-148b-3p
- hsa-miR-203a-3p

microRNA set: 1-phosphatidylinositol-3-kinase activity
